IKZF5 human tf ARCHS4 coexpression
Homo sapiens, Enrichr library ARCHS4 TFs Coexp

Set type: genes whose expression correlates most with the named gene across public RNA-seq samples
Resource: http://amp.pharm.mssm.edu/archs4

Genes (299):
ABCB10, ABHD10, ABHD17B, ABI1, AC004692.5, AC004980.9, AC007325.1, AC015849.14, AC016700.4, AC019129.1, AC083899.3, AC125232.1, ACADM, ADRA1B, AFG3L2, AIMP1, AMD1P4, AMFR, ANGEL2, ANKAR, ANKHD1-EIF4EBP3, ARAP2, ARFIP1, ARHGAP15, ARL4A,
ARMH2, AZIN1, B9D2, BCLAF1, BNIP2, BTG1, BUB3P1, C11orf21, C14orf39, C14orf93, C16orf54, C21orf91, C2orf69, C8orf44, C9orf78, CA13, CARD8, CASS4, CBFB, CCDC138, CCNH, CCR2, CD28, CD69, CDC14A,
CDK5, CEBPZ, CENPCP1, CHURC1-FNTB, CKLF-CMTM1, CKS1BP7, CLEC2D, CLIC2, CLK1, CMTM1, CNOT6L, CNTRL, COX7A2P2, CPQ, CPSF6, CRYZL1, CSGALNACT2, CTB-50E14.5, CTD-2022H16.3, CTD-2036J7.1, CTD-2651B20.5, CWC25, CXCR4, CXorf65, CYLD,
CYP4F35P, DAZAP2, DDX11L16, DDX5, DDX55, DDX59, DENR, DEPTOR, DNAJB14, ECD, EEF1A1P11, EIF1, EIF1P4, EIF4A2P4, EIF4BP7, ENOX2, EPO, ERCC3, ERCC5, FAM106A, FAM107B, FBXO11, FBXO7, FERP1, FOS,
FRG1EP, GCFC2, GFM1, GOPC, GPBP1, GPR179, GPR183, GRWD1, GS1-124K5.12, GZF1, H3-3B, HAUS8, HCFC2, HCG4P11, HCG4P8, HMGN4, HNRNPCP6, HNRNPDL, HNRNPH2, HPGD, HSPA8P8, ICOS, IL10RA, IL33R, ING3,
KLF2P4, KLF6, KLHDC2, KLHL24, KLHL6, KRT8P7, LAP3P2, LAT, LDHAL6CP, LINC00431, LINC03042, LLPH, LNPEP, LPAR5, LRIF1, LRRC61, LYSMD3, MAPK1IP1L, MAPRE2, MARCHF6, MBLAC2, MBNL2, MDM4, MED17, MED4,
MFAP3, MITD1, MMGT1, MRFAP1L1, MTERF1, MTERF4, MTMR4, MYNN, NFKBIZ, P2RX7, PAIP2, PAN3, PAPOLA, PCNAP3, PDE9A, PELI1, PHF20L1, PHYHD1, PIGB, PIK3IP1, PIK3R1, PIP4P2, PLA2G6, PLB1, PNRC2,
PPIAP30, PPIAP31, PPP2R5E, PRDM2, PRKCB, PSMD10, PTGES3P3, PTPRC, RAPGEF6, RASAL1, RBM39, RBMXP1, RECQL, RINT1, RIPK1, RMND5A, RNF168, RNGTT, RP1-6P5.2, RP11-1036F1.1, RP11-104D3.2, RP11-133K1.1, RP11-138C24.2, RP11-1J11.1, RP11-217O12.1,
RP11-226E21.4, RP11-281J9.1, RP11-313P13.4, RP11-365D23.4, RP11-382D8.3, RP11-402G3.4, RP11-405A12.1, RP11-460G11.2, RP11-548K12.4, RP11-553D4.2, RP11-561B11.2, RP11-586E1.1, RP11-591L14.1, RP11-615I16.1, RP11-635N19.2, RP11-728C8.1, RP11-745O10.4, RP11-80I15.1, RP11-819M15.2, RP11-848P1.9, RP13-235E23.1, RP3-354N19.3, RP3-461F17.3, RP4-756H11.5, RPL19P13,
RPL21P107, RPL21P28, RPL21P67, RPL35AP35, RPL39P5, RPL3P2, RPL7P27, RPL7P33, RPL7P6, RPS16P5, RPS3AP33, RPS3AP4, RPS3P1, RPS6, RRN3P1, RTCB, SCML4, SEC23IP, SEH1L, SFXN4, SGF29, SHOC2, SKAP1, SLC12A6, SLC71A1,
SLFN13, SLFN5, SMN2, SNX31, SPOPL, SPRYD7, SRSF5, STARD8, TAB2, TAPBPL, TAS2R3, TBC1D10C, TBL1XR1, TCHP, TESPA1, TGDS, TMBIM4, TMEM170A, TMEM238, TMEM50B, TNFAIP3, TNFAIP8, TOMM20P1, TOMM20P4, TRA2A,
TRAPPC6B, TRAT1, TRAV41, TRMT112P3, TRPC2, TSC22D3, TXK, TYW1, USP32P1, USP9YP3, WIPF1, WNT9B, WTAP, XXBAC-BPG248L24.12, YPEL5, ZBED8, ZC3HAV1L, ZNF12, ZNF222, ZNF266, ZNF417, ZNF487, ZNF550, ZNF625-ZNF20
